# Abnormality of pancreas physiology

Organism: Homo sapiens
Source: Human Phenotype Ontology gene annotations

An anomaly of the function of the pancreas.

Genes with this phenotype in their diseases (1):
- CDKN1B (cyclin dependent kinase inhibitor 1B): Multiple endocrine neoplasia type 4 (ORPHA:276152, frequent)

Further genes annotated to more specific terms (194):
PTF1A APOC2 MT-CO2 KCNJ11 AGPAT2 PALB2 IL23R LBR OFD1 IFT172 DCTN4 MT-TQ PDX1 FAS FCGR2A ZNF808 GPC3 KCNN4 MT-TL1 BCKDHA SERPINA1 MMUT ETFB PRSS2 HAMP
IFNGR1 PCCA ESAM MT-CO1 CRELD1 IL12A-AS1 STX1A PTPN22 CDC73 CCDC47 CFTR PTRH2 INS NSMCE2 MT-TS2 TLR4 MT-CO3 FOCAD CBS COX4I2 CAV1 PALLD TCF4 KLF1 EFL1
HLA-DPA1 HMOX1 GNAS CEACAM3 HNF1A YARS1 CTNS CIDEC NEUROD1 FAAP100 PRTN3 SLC25A13 PRSS1 CHASERR NFS1 HNF4A ETFA TRPV6 RNU6ATAC TP53 MST1 PUF60 RNU7-1 MT-TS1 SLC9A3
IKZF1 MPV17 SLC26A9 SRP54 TGFB1 GATA6 MT-ND1 MT-TW KLF11 HNF1B G6PC1 STAT3 IL12A SLC11A1 KLRC4 NDUFS3 XPNPEP3 AP2S1 PPARG NSD2 SBDS CYBC1 AIRE CCND1 NADK2
GK GNA11 SMARCAL1 HFE FAH PAN2 STAT4 GSTM3 LPL CEL CDKN2B VHL IVD KRAS MEN1 UCP2 GPIHBP1 GCLC HMGCL MT-TH EDNRA CPA1 ETFDH TRMT5 BRCA1
HLA-DPB1 HLA-B MT-ND5 BSCL2 PRIM1 ABCC8 SLC7A7 IL10 MT-TF SLC6A14 GCGR PCCB NOTCH3 UBAC2 PDE11A SEMA4D ATP7B MADD RABL3 JAG1 MIF SMAD4 ASL GPC4 CCR1
LMNA APOE EIF2AK3 ERAP1 YY1 PAX4 BRCA2 DNAJC21 WDR83OS ABCB4 UQCRH ATP6AP1 MEFV ARX CTRC STUB1 ATP8B1 APC MAFA DIS3L2 SLC37A4 TKFC C4A CLCA4 SPINK1
PNPLA2 ALMS1 HJV BLK MT-ND6 CEACAM6 CTLA4 CDKN2A INSR GPR35 CASR GCK FLI1 ACTG2 APPL1 LMF1 UBR1 SLC16A1 MT-ND4

Identifier: HP:0012091
Parent terms: is a Abnormality of the pancreas
Child terms with annotated genes: Pancreatitis (111); Abnormality of exocrine pancreas physiology (74); Abnormality of endocrine pancreas physiology (29)
